Mild neurosensory hearing impairment
Homo sapiens, Human Phenotype Ontology gene annotations

The presence of a mild form of sensorineural hearing impairment.

Identifier: HP:0008587
Synonyms: Mild neurosensory hearing loss
Parent terms: is a Sensorineural hearing impairment; is a Mild hearing impairment

Genes with this phenotype in their diseases (2):
- MFN2 (mitofusin 2): neuropathy, hereditary motor and sensory, type 6A (OMIM:601152, 1/10)
- PGM3 (phosphoglucomutase 3): PGM3-CDG (ORPHA:443811, occasional)
